pontocerebellar hypoplasia type 1C
Saccharomyces cerevisiae S288C, Alliance of Genome Resources disease annotations

A pontocerebellar hypoplasia type 1 characterized by severe muscle weakness and failure to thrive apparent in the first months of life that has material basis in homozygous or compound heterozygous mutation in the EXOSC8 gene on chromosome 13q13.3.

Identifier: DOID:0112334
Synonyms: EXOSC8-RELATED CONDITION; HYPOMYELINATION WITH SPINAL MUSCULAR ATROPHY AND CEREBELLAR HYPOPLASIA; PCH1C
Parent terms: is a autosomal recessive disease; is a pontocerebellar hypoplasia type 1
Evidence codes: IEA electronic annotation

Associated genes (1):
- RRP43 (exosome non-catalytic core subunit RRP43): implicated via orthology, IEA based on EXOSC8 (Hsa)
